Organism: Homo sapiens
Source: Probes & Drugs

Targets (12):
- CLK1 (CDC like kinase 1): inhibitor; biochemical pActivity 9.17
- CLK2 (CDC like kinase 2): inhibitor; biochemical pActivity 7.82
- CLK3 (CDC like kinase 3): inhibitor; biochemical pActivity 6.96
- CLK4 (CDC like kinase 4): inhibitor; biochemical pActivity 8.7
- DYRK1A (dual specificity tyrosine phosphorylation regulated kinase 1A): biochemical pActivity 6.59
- DYRK1B (dual specificity tyrosine phosphorylation regulated kinase 1B): biochemical pActivity 6.64
- FLT3 (fms related receptor tyrosine kinase 3): biochemical pActivity 6.52
- HRH1 (histamine receptor H1): biochemical pActivity 5.67
- KIT (KIT proto-oncogene, receptor tyrosine kinase): biochemical pActivity 5.61
- PDGFRA (platelet derived growth factor receptor alpha): biochemical pActivity 5.6
- PDGFRB (platelet derived growth factor receptor beta): biochemical pActivity 5.52
- SIK2 (salt inducible kinase 2): biochemical pActivity 6.9

Compound: T3-CLK
